Disease: combined oxidative phosphorylation deficiency 17
Species: Xenopus laevis
Database: Alliance of Genome Resources disease annotations
Description: A combined oxidative phosphorylation deficiency characterized by onset in the first years of life of severe hypertrophic cardiomyopathy that has material basis in homozygous or compound heterozygous mutation in the ELAC2 gene on chromosome 17p12.
Identifier: DOID:0111496
Synonyms: COMBINED OXIDATIVE PHOSPHORYLATION DEFECT TYPE 17; COXPD17
Parent terms: is a autosomal recessive disease; is a combined oxidative phosphorylation deficiency
Evidence codes: IEA electronic annotation

Associated genes (2):
- elac2.L (elaC ribonuclease Z 2 L homeolog): implicated via orthology, IEA based on ELAC2 (Hsa)
- elac2.S (elaC ribonuclease Z 2 S homeolog): implicated via orthology, IEA based on ELAC2 (Hsa)
